# combined oxidative phosphorylation deficiency 1

Organism: Saccharomyces cerevisiae S288C
Source: Alliance of Genome Resources disease annotations
Evidence codes: IEA electronic annotation

A combined oxidative phosphorylation deficiency that has material basis in homozygous or compound heterozygous mutation in the GFM1 gene on chromosome 3q25.32.

Associated genes (1):
- MEF1 (Mef1p): implicated via orthology, IEA based on GFM1 (Hsa), Gfm1 (Mmu)

Identifier: DOID:0111474
Synonyms: COXPD1; early fatal progressive hepatoencephalopathy; GFM1-RELATED CONDITION; hepatoencephalopathy due to combined oxidative phosphorylation defect type 1; hepatoencephalopathy due to COXPD1
Parent terms: is a autosomal recessive disease; is a combined oxidative phosphorylation deficiency; is a hepatic encephalopathy
